# GO0050829 defense response to gram negative bacterium

Organism: Homo sapiens
Source: miEAA, miRWalk GO mature

microRNAs (25):
- hsa-miR-126-5p
- hsa-miR-124-3p
- hsa-miR-21-5p
- hsa-let-7i-5p
- hsa-miR-146a-5p
- hsa-miR-30c-5p
- hsa-let-7i
- hsa-miR-155-5p
- hsa-miR-145-5p
- hsa-miR-186-5p
- hsa-miR-365a-3p
- hsa-miR-204-5p
- hsa-miR-98-5p
- hsa-miR-22-3p
- hsa-miR-335-5p
- hsa-miR-143-3p
- hsa-miR-26b-5p
- hsa-miR-26a-5p
- hsa-miR-126-3p
- hsa-miR-99a-5p
- hsa-miR-23a-3p
- hsa-miR-301a-3p
- hsa-let-7a-5p
- hsa-miR-138-5p
- hsa-miR-1-3p
